# dethiobiotin transmembrane transporter activity

Organism: Candida dubliniensis CD36
Source: Gene Ontology annotations
Aspect: molecular function
Evidence codes: IEA electronic annotation

Enables the transfer of dethiobiotin from one side of a membrane to the other.

Genes annotated directly (1):
- CD36_28410 (uncharacterized protein): enables, IEA

Identifier: GO:1901604
Parent terms: is a monocarboxylic acid transmembrane transporter activity
